# histone reader activity

Organism: Arabidopsis thaliana
Source: Gene Ontology annotations
Aspect: molecular function
Evidence codes: IBA biological aspect of ancestor; IDA direct assay; IEA electronic annotation; IMP mutant phenotype

A chromatin adaptor activity that brings together a protein and a specific form of histone, either modified by a post-translational modification, or the unmodified form. Histone readers have roles in many processes, including in centromere function or in modulating the accessibility of cis-regulatory regions to the transcription machinery.

Genes annotated directly (3):
- EDM2 (ENHANCED DOWNY MILDEW 2): enables, IMP PMID:23940361
- AT4G11560 (bromo-adjacent homology (BAH) domain-containing protein): enables, IDA PMID:33433058; IBA
- AT1G09320 (agenet domain-containing protein): enables, IDA PMID:30382101; IDA PMID:30425322; IBA

Genes annotated directly: enables, IBA (15):
ATX2, AT4G23120, WDR5a, SDG29, ELP1, SDG14, WDR5b, AT2G25120, AT1G77800, AT3G14740, AT3G43990, AT3G06520, AT4G32620, ATX1, SDG16

Genes annotated directly: enables, IEA (8):
- AT4G17850 (uncharacterized protein)
- AT5G61100 (uncharacterized protein)
- AT5G08005 (flavonoid protein)
- AT5G16680 (RING/FYVE/PHD zinc finger superfamily protein)
- AT1G43770 (RING/FYVE/PHD zinc finger superfamily protein)
- AT3G02890 (RING/FYVE/PHD zinc finger superfamily protein)
- AT5G61090 (Polynucleotidyl transferase, ribonuclease H-like superfamily protein)
- AT5G61120 (zinc ion-binding protein)

Further genes annotated to more specific terms (18):
AL1, AL7, AT1G02740, AT1G05910, AT4G04260, AT4G37280, AT5G61110, EBS, ING1, ING2, JMJD5, PTM, SHL1, TFL2, VEL1, VEL2, VIN3, VRN5

Identifier: GO:0140566
Synonyms: histone reader
Parent terms: is a chromatin-protein adaptor activity
Child terms with annotated genes: histone H3 reader activity (24); histone H4 reader activity (1)
